# positive regulation of tumor necrosis factor (ligand) superfamily member 11 production

Organism: Sus scrofa
Source: Gene Ontology annotations
Aspect: biological process
Evidence codes: IEA electronic annotation

Any process that activates or increases the frequency, rate or extent of tumor necrosis factor (ligand) superfamily member 11 production.

Genes annotated directly (1):
- IFNG (interferon gamma): involved in, IEA

Identifier: GO:2000309
Synonyms: positive regulation of RANKL production; positive regulation of TNFSF11 production
Parent terms: is a positive regulation of tumor necrosis factor superfamily cytokine production; is a regulation of tumor necrosis factor (ligand) superfamily member 11 production
Regulates: positively regulates tumor necrosis factor (ligand) superfamily member 11 production
